PMC7693346-jcm-09-03458.nxml--Up-Regulated DEGs
Homo sapiens, Enrichr library Rummagene signatures

Study: PMC7693346
Set type: gene sets mined from supplementary tables of open-access papers
Resource: https://rummagene.com/

Labelled up (30):
- OLFM4 (olfactomedin 4)
- SPP1 (secreted phosphoprotein 1)
- FHAD1 (forkhead associated phosphopeptide binding domain 1)
- ADGRE1 (adhesion G protein-coupled receptor E1)
- TBXT (T-box transcription factor T)
- HTRA4 (HtrA serine peptidase 4)
- C4A (complement C4A (Chido/Rodgers blood group))
- C4B_2 (complement component 4B (Chido/Rodgers blood group), copy 2)
- VDR (vitamin D receptor)
- TNFRSF8 (TNF receptor superfamily member 8)
- CYP27B1 (cytochrome P450 family 27 subfamily B member 1)
- PTP4A3 (protein tyrosine phosphatase 4A3)
- ADGRE2 (adhesion G protein-coupled receptor E2)
- APOC1 (apolipoprotein C1)
- ADGRE5 (adhesion G protein-coupled receptor E5)
- TCF19 (transcription factor 19)
- COL6A5 (collagen type VI alpha 5 chain)
- MMP12 (matrix metallopeptidase 12)
- HAMP (hepcidin antimicrobial peptide)
- CHI3L1 (chitinase 3 like 1)
- FCGR1A (Fc gamma receptor Ia)
- FCGR1BP (Fc gamma receptor Ib, pseudogene)
- ACOXL (acyl-CoA oxidase like)
- SLC23A1 (solute carrier family 23 member 1)
- IGSF6 (immunoglobulin superfamily member 6)
- PLA2G7 (phospholipase A2 group VII)
- SERPINA1 (serpin family A member 1)
- C4B (complement C4B (Chido/Rodgers blood group))
- APOC2 (apolipoprotein C2)
- TDO2 (tryptophan 2,3-dioxygenase)
